Organism: Schizosaccharomyces pombe
Source: PomBase single-locus phenotype annotations

Genes whose perturbation gives this phenotype (2):
- iss10 (protein Iss10): iss10delta (deletion, microscopy) PMID:24713849
- red1 (protein Red1): red1delta (deletion, microscopy) PMID:24713849

Phenotype: abnormal protein localization to nuclear body
A cell phenotype observed in the vegetative growth phase of the life cycle in which the localization of a protein to nuclear bodies is abnormal.
Identifier: FYPO:0003748
Synonyms: abnormal protein localisation to nuclear body; abnormal protein localization to nuclear body during vegetative growth
Parent terms: is a abnormal protein localization during vegetative growth
